cystitis
Homo sapiens, Harmonizome dataset GeneRIF Biological Term Annotations

Set type: biological term
Association: gene-biological term associations from literature-supported statements describing functions of genes
Measurement: association by literature curation

Genes (23):
- PTX3 (pentraxin 3)
- CAV1 (caveolin 1)
- MUC2 (mucin 2, oligomeric mucus/gel-forming)
- IL6 (interleukin 6)
- TNFSF14 (TNF superfamily member 14)
- NGF (nerve growth factor)
- HBEGF (heparin binding EGF like growth factor)
- FGF10 (fibroblast growth factor 10)
- HIF1A (hypoxia inducible factor 1 subunit alpha)
- VEGFA (vascular endothelial growth factor A)
- CHI3L1 (chitinase 3 like 1)
- EGF (epidermal growth factor)
- PCNA (proliferating cell nuclear antigen)
- MUC5AC (mucin 5AC, oligomeric mucus/gel-forming)
- TLR4 (toll like receptor 4)
- MUC1 (mucin 1, cell surface associated)
- CXCR3 (C-X-C motif chemokine receptor 3)
- UPK3A (uroplakin 3A)
- TP53 (tumor protein p53)
- IL10 (interleukin 10)
- TERT (telomerase reverse transcriptase)
- CDX2 (caudal type homeobox 2)
- ITIH4 (inter-alpha-trypsin inhibitor heavy chain 4)
